Cell type: Regulatory T (Treg) cell, Skin, Melanoma
Species: Mus musculus
Database: CellMarker 2.0
Papers: Targeted Therapy Given after Anti-PD-1 Leads to Prolonged Responses in Mouse Melanoma Models through Sustained Antitumor Immunity. Cancer immunology research 2021 (PMID 33653716)
Tissue: Skin
Condition: Melanoma

Marker genes (1):
- Foxp3 (forkhead box P3): experiment (PMID 33653716)
